Calcium acetate
Homo sapiens, DSigDB

Evidence: text mining of abstracts

Genes named with it (2):
- FGF23 (fibroblast growth factor 23): PMID 20689328, 20689328, 23787550, 19965540, 22137672, 22137672
- PTH (parathyroid hormone): PMID 25017668, 20689328, 21328279, 19965540, 21324193, 23960343
